# P00012 Cadherin signaling pathway

Organism: Mus musculus
Source: miEAA, miRWalk Pathways mature

microRNAs (35):
- mmu-miR-141-3p
- mmu-miR-340-5p
- mmu-miR-362-5p
- mmu-miR-15a-5p
- mmu-miR-1a-3p
- mmu-miR-34b-5p
- mmu-miR-26a-5p
- mmu-miR-758-3p
- mmu-miR-541-5p
- mmu-miR-26b-5p
- mmu-miR-223-3p
- mmu-miR-425-5p
- mmu-miR-9-5p
- mmu-miR-194-5p
- mmu-miR-181a-5p
- mmu-miR-31-5p
- mmu-miR-17-5p
- mmu-miR-136-5p
- mmu-miR-324-3p
- mmu-miR-124-3p
- mmu-miR-34a-5p
- mmu-miR-19b-3p
- mmu-miR-24-3p
- mmu-miR-210-3p
- mmu-miR-297a-5p
- mmu-miR-96-5p
- mmu-miR-149-5p
- mmu-let-7b-5p
- mmu-miR-7b-5p
- mmu-miR-30a-5p
- mmu-miR-16-5p
- mmu-miR-301b-3p
- mmu-miR-200a-3p
- mmu-miR-30e-5p
- mmu-miR-184-3p
